Transcription factor: Irf1 (interferon regulatory factor 1) (part 3 of 3)
Species: Mus musculus
Database: TFLink, small- and large-scale evidence

Targets, continued:
Pusl1, Pvr, Pwp1, Pwp2, Pwwp2a, Pxdc1, Pxk, Pxmp2, Pxmp4, Pxn, Pxylp1, Pycard, Pycr2, Pycr3, Pygl, Pygo2, Pym1, Pyroxd1, Pyroxd2, Pzp2, Qars1, Qki, Qng1, Qpctl, Qrich1,
Qser1, Qsox1, Qsox2, Qtgal, Qtman, Qtrt2, R3hcc1l, R3hdm1, R3hdm2, R3hdm4, Rab10, Rab11a, Rab11b, Rab11fip1, Rab13, Rab14, Rab1a, Rab21, Rab22a, Rab27a, Rab28, Rab29, Rab2a, Rab2b, Rab30,
Rab33b, Rab34, Rab35, Rab37, Rab3c, Rab3d, Rab3gap1, Rab3gap2, Rab3ip, Rab40c, Rab43, Rab4b, Rab5a, Rab5b, Rab5c, Rab5if, Rab6a, Rab7, Rab7b, Rab8a, Rab9, Rabac1, Rabep2, Rabepk, Rabgap1,
Rabgap1l, Rabgef1, Rabggta, Rabggtb, Rabif, Rabl2, Rabl3, Rabl6, Rac1, Rac2, Rac3, Rack1, Rad1, Rad17, Rad18, Rad23a, Rad50, Rad51, Rad51ap1, Rad51b, Rad51c, Rad52, Rad54b, Rad54l, Rad54l2,
Rad9a, Rad9b, Radil, Raf1, Rai1, Rai14, Ralb, Ralbp1, Ralgapa1, Ralgds, Raly, Ramac, Ramacl, Ramp2, Ran, Ranbp1, Ranbp10, Ranbp2, Ranbp6, Ranbp9, Rangap1, Rap1a, Rap1gap, Rap2a, Rapgef2,
Rapgef4, Rapgef6, Raph1, Rapsn, Rara, Rarg, Rars2, Rasa1, Rasa2, Rasa3, Rasa4, Rasal1, Rasal2, Rasal3, Rasd1, Rasgrf2, Rasgrp1, Rasgrp2, Rasgrp3, Rasgrp4, Rasl10a, Rasl11a, Rassf1, Rassf3, Rassf4,
Rassf5, Rassf6, Raver1, Rb1, Rbak, Rbbp5, Rbbp6, Rbbp7, Rbck1, Rbfox2, Rbks, Rbl1, Rbl2, Rbm10, Rbm12, Rbm15, Rbm15b, Rbm17, Rbm18, Rbm20, Rbm22, Rbm25, Rbm27, Rbm3, Rbm33,
Rbm34, Rbm38, Rbm39, Rbm41, Rbm42, Rbm43, Rbm45, Rbm46, Rbm47, Rbm48, Rbm4b, Rbm5, Rbm6, Rbm8a, Rbms2, Rbms3, Rbmx, Rbmxl1, Rbpj, Rbpms, Rbsn, Rbx1, Rc3h1, Rc3h2, Rcan1,
Rcan3, Rcbtb1, Rcbtb2, Rcc1, Rcc1l, Rcc2, Rccd1, Rce1, Rchy1, Rcl1, Rcn1, Rcor1, Rcor2, Rcsd1, Rdh10, Rdh11, Rdh5, Rdm1, Rdx, Recql, Recql5, Reep3, Reep5, Rela, Relb,
Relch, Rell1, Rell2, Reln, Relt, Renbp, Repin1, Rere, Resf1, Rest, Retreg1, Retreg2, Retreg3, Retsat, Rev3l, Rex1bd, Rexo1, Rexo2, Rexo4, Rexo5, Rfc3, Rfc4, Rfesd, Rffl, Rfk,
Rflnb, Rfng, Rft1, Rftn1, Rfwd3, Rfx1, Rfx2, Rfx3, Rfx5, Rfx7, Rfxank, Rfxap, Rgl1, Rgl2, Rgmb, Rgp1, Rgs1, Rgs10, Rgs12, Rgs14, Rgs18, Rgs19, Rgs2, Rgs3, Rgs7bp,
Rgs9, Rgs9bp, Rhbdd1, Rhbdd3, Rhbdl3, Rheb, Rhebl1, Rhno1, Rhoa, Rhob, Rhobtb1, Rhoc, Rhod, Rhof, Rhog, Rhoh, Rhoq, Rhot1, Ribc1, Ric8a, Rictor, Rif1, Rigi, Rilp, Rilpl1,
Rilpl2, Rin1, Rin2, Rin3, Rinl, Rint1, Riok1, Riok2, Riok3, Riox1, Riox2, Ripk1, Ripk2, Ripor1, Ripor2, Ripor3, Rit1, Rita1, Rlf, Rlim, Rmc1, Rmdn1, Rmdn2, Rmdn3, Rmi1,
Rmi2, Rmnd1, Rmnd5a, Rmnd5b, Rmp64, Rnase10, Rnase2a, Rnase4, Rnase6, Rnaseh1, Rnaseh2a, Rnaseh2b, Rnasek, Rnasel, Rnd1, Rnd2, Rnd3, Rnf10, Rnf103, Rnf11, Rnf111, Rnf113a1, Rnf113a2, Rnf114, Rnf115,
Rnf121, Rnf122, Rnf123, Rnf128, Rnf13, Rnf130, Rnf135, Rnf138, Rnf14, Rnf145, Rnf149, Rnf157, Rnf166, Rnf167, Rnf169, Rnf170, Rnf181, Rnf182, Rnf185, Rnf186, Rnf19a, Rnf2, Rnf20, Rnf213, Rnf214,
Rnf220, Rnf25, Rnf31, Rnf34, Rnf38, Rnf39, Rnf4, Rnf40, Rnf41, Rnf43, Rnf44, Rnf5, Rnf6, Rnf7, Rnf8, Rnft2, Rnh1, Rnls, Rnmt, Rnpc3, Rnpep, Rnpepl1, Ro60, Robo1, Robo2,
Robo3, Rock1, Rock2, Rogdi, Rom1, Romo1, Ropn1l, Rora, Rpa1, Rpa3, Rpap1, Rpap2, Rpf1, Rpf2, Rpgrip1l, Rpia, Rpl10, Rpl11, Rpl12, Rpl13, Rpl13a, Rpl14, Rpl15, Rpl17, Rpl18,
Rpl19, Rpl21, Rpl22, Rpl22l1, Rpl23, Rpl23a, Rpl24, Rpl26, Rpl27, Rpl27a, Rpl28, Rpl29, Rpl3, Rpl30, Rpl31, Rpl32, Rpl34, Rpl35, Rpl35a, Rpl36, Rpl36a, Rpl37, Rpl4, Rpl41, Rpl5,
Rpl6, Rpl7, Rpl7a, Rpl7l1, Rpl9, Rpl9-ps1, Rplp0, Rplp1, Rplp2, Rpn1, Rpn2, Rpp14, Rpp21, Rpp30, Rprd1a, Rprd1b, Rprd2, Rps10, Rps11, Rps12, Rps13, Rps14, Rps15, Rps15a, Rps16,
Rps17, Rps18, Rps19, Rps19bp1, Rps2, Rps20, Rps21, Rps23, Rps25, Rps26, Rps27, Rps27a, Rps27l, Rps29, Rps3, Rps3a1, Rps4x, Rps5, Rps6ka1, Rps6ka2, Rps6ka3, Rps6ka4, Rps6ka5, Rps6kb1, Rps6kb2,
Rps6kc1, Rps7, Rps8, Rps9, Rpsa, Rptor, Rpusd2, Rpusd4, Rraga, Rragc, Rragd, Rras, Rrbp1, Rreb1, Rrm1, Rrn3, Rrp1, Rrp12, Rrp15, Rrp7a, Rrp8, Rrp9, Rsad1, Rsad2, Rsbn1,
Rsbn1l, Rsl1d1, Rsl24d1, Rsph3b, Rsrc1, Rsrc2, Rsrp1, Rsu1, Rtcb, Rtf1, Rtf2, Rtkn, Rtkn2, Rtn3, Rtn4, Rtn4rl2, Rtp4, Rtraf, Rttn, Rubcn, Rubcnl, Rufy1, Rufy2, Rufy3, Rundc1,
Rundc3a, Runx2, Runx3, Rusc1, Rusc2, Rusf1, Ruvbl1, Ruvbl2, Rwdd1, Rwdd2b, Rwdd4a, Rxra, Rxrb, Rybp, S100a1, S100a11, S100a3, S100a4, S100a5, S100a6, S100a8, S100pbp, S1pr2, Saa3, Saal1,
Sac3d1, Sack1a, Sack1f, Sack1h, Sacm1l, Sae1, Safb, Safb2, Sag, Samd1, Samd11, Samd13, Samd15, Samd4, Samd8, Samd9l, Samhd1, Samsn1, Sap30, Sap30bp, Sap30l, Sapcd2, Sar1b, Saraf, Sarm1,
Sarnp, Sars2, Sart1, Sart3, Sash1, Sass6, Sat1, Satb1, Satb2, Sav1, Saxo2, Saxo6, Sbds, Sbf2, Sbk1, Sbno2, Sc5d, Scaf1, Scaf11, Scaf4, Scaf8, Scai, Scamp1, Scamp2, Scamp3,
Scand1, Scarb1, Scarb2, Scarf1, Scarf2, Scd1, Scd2, Scd4, Scfd1, Scfd2, Scg5, Schip1, Scimp, Sclt1, Scly, Scmh1, Scml4, Scn1a, Scn1b, Scn3a, Scn4a, Scnm1, Sco1, Sco2, Scoc,
Scp2, Scrib, Scrn2, Scrn3, Scx, Scyl1, Scyl3, Sdad1, Sdc4, Sdcbp, Sdcbp2, Sdccag8, Sde2, Sdf2, Sdf4, Sdha, Sdhaf2, Sdhc, Sdhd, Sdr39u1, Sec11a, Sec11c, Sec13, Sec14l1, Sec14l2,
Sec14l5, Sec16a, Sec22b, Sec22c, Sec23a, Sec23b, Sec23ip, Sec24a, Sec24b, Sec24c, Sec24d, Sec31a, Sec61a1, Sec61b, Sec61g, Sec62, Secisbp2, Sectm1b, Seh1l, Sel1l, Selenof, Selenoh, Selenoi, Selenok, Selenom,
Selenoo, Selenop, Selenos, Selenow, Sell, Sem1, Sema3b, Sema4a, Sema4b, Sema4d, Sema6a, Sema6b, Sema6c, Senp1, Senp2, Senp3, Senp5, Senp6, Senp8, Sephs1, Sephs2, Sepsecs, Septin1, Septin10, Septin11,
Septin2, Septin6, Septin7, Septin9, Serac1, Serbp1, Serf2, Sergef, Serhl, Serinc1, Serinc3, Serinc4, Serinc5, Serp1, Serpina3f, Serpina3g, Serpinb1c, Serpinb2, Serpinb6a, Serpinb9, Serpine1, Serpinf1, Serpini1, Sertad1, Sertad2,
Sertad3, Sesn1, Sesn2, Sestd1, Set, Setd1a, Setd1b, Setd2, Setd3, Setd5, Setd6, Setd7, Setdb2, Setx, Sf1, Sf3a2, Sf3a3, Sf3b1, Sf3b2, Sf3b3, Sf3b4, Sf3b6, Sfi1, Sfmbt1, Sfmbt2,
Sfpq, Sfr1, Sfswap, Sft2d1, Sfxn2, Sfxn3, Sfxn4, Sfxn5, Sgf29, Sgip1, Sgk1, Sgk3, Sgms1, Sgms2, Sgo1, Sgsh, Sgsm2, Sgta, Sgtb, Sh2b1, Sh2b2, Sh2b3, Sh2d1b1, Sh2d2a, Sh2d3c,
Sh2d5, Sh2d6, Sh3bgrl3, Sh3bp1, Sh3bp2, Sh3bp4, Sh3bp5, Sh3bp5l, Sh3gl1, Sh3glb1, Sh3kbp1, Sh3pxd2a, Sh3tc1, Sh3yl1, Shank1, Sharpin, Shb, Shc1, Shcbp1, Shd, She, Shf, Shfl, Shisa5, Shisa9,
Shisal2b, Shkbp1, Shld1, Shld2, Shoc2, Shroom1, Shroom3, Siae, Siah1b, Siah2, Sidt1, Sidt2, Siglec1, Sigmar1, Sik3, Sike1, Sil1, Sin3a, Sinhcaf, Sipa1l1, Sipa1l3, Sir2l1, Siral2, Sirpa, Sirpb1b,
Sirt1, Sirt2, Sirt3, Sirt4, Sirt6, Siva1, Six1, Six5, Ska1, Ska2, Skap2, Skic3, Skic8, Skida1, Skil, Skp1, Sla, Slain2, Slamf6, Slamf7, Slamf8, Slamf9, Slbp, Slc10a7, Slc11a1,
Slc11a2, Slc12a4, Slc12a6, Slc12a9, Slc13a1, Slc14a1, Slc15a3, Slc15a4, Slc16a1, Slc16a13, Slc16a14, Slc16a3, Slc16a6, Slc17a5, Slc17a9, Slc18a1, Slc19a2, Slc19a3, Slc1a2, Slc1a4, Slc20a1, Slc22a15, Slc22a21, Slc22a4, Slc23a2,
Slc24a3, Slc25a1, Slc25a12, Slc25a13, Slc25a14, Slc25a15, Slc25a17, Slc25a19, Slc25a20, Slc25a22, Slc25a23, Slc25a24, Slc25a25, Slc25a27, Slc25a29, Slc25a3, Slc25a30, Slc25a32, Slc25a35, Slc25a36, Slc25a38, Slc25a39, Slc25a4, Slc25a40, Slc25a42,
Slc25a44, Slc25a45, Slc25a5, Slc25a51, Slc25a53, Slc26a11, Slc26a2, Slc26a6, Slc26a9, Slc27a1, Slc27a2, Slc28a2, Slc28a3, Slc29a1, Slc29a2, Slc2a3, Slc2a6, Slc2a8, Slc2a9, Slc30a1, Slc30a3, Slc30a6, Slc30a7, Slc31a1, Slc31a2,
Slc33a1, Slc33a2, Slc35a1, Slc35a3, Slc35a4, Slc35a5, Slc35b1, Slc35b2, Slc35b4, Slc35c1, Slc35d2, Slc35e1, Slc35e2, Slc35e3, Slc35e4, Slc35f2, Slc35f5, Slc35f6, Slc35h1, Slc36a1, Slc36a2, Slc36a4, Slc37a1, Slc37a2, Slc37a3,
Slc37a4, Slc38a1, Slc38a10, Slc38a12, Slc38a2, Slc38a6, Slc38a9, Slc39a10, Slc39a11, Slc39a13, Slc39a14, Slc39a3, Slc39a4, Slc39a6, Slc39a7, Slc39a8, Slc39a9, Slc3a2, Slc41a1, Slc41a2, Slc43a2, Slc44a1, Slc44a3, Slc45a4, Slc46a3,
Slc49a3, Slc49a4, Slc4a11, Slc4a1ap, Slc4a2, Slc4a7, Slc50a1, Slc52a2, Slc52a3, Slc5a11, Slc5a3, Slc5a5, Slc5a6, Slc60a1, Slc61a1, Slc66a2, Slc66a3, Slc68a1, Slc6a12, Slc6a19, Slc6a21, Slc6a4, Slc6a6, Slc6a8, Slc6a9,
Slc71a2, Slc75a1, Slc7a1, Slc7a11, Slc7a2, Slc7a5, Slc7a6, Slc7a6os, Slc7a7, Slc7a8, Slc8b1, Slc9a1, Slc9a2, Slc9a4, Slc9a5, Slc9a8, Slco2a1, Slco2b1, Slco5a1, Slf2, Slfn1, Slfn2, Slfn3, Slfn4, Slfn8,
Slfn9, Slirp, Slk, Slmap, Slpi, Sltm, Slu7, Slurp1, Slx1b, Slx4, Slx4ip, Smad3, Smad4, Smad5, Smad6, Smad7, Smap1, Smap2, Smarca5, Smarcad1, Smarcal1, Smarcc1, Smarcc2, Smarcd1, Smarcd2,
Smarcd3, Smarce1, Smc2, Smc3, Smc4, Smc5, Smchd1, Smco3, Smcr8, Smdt1, Smg1, Smg5, Smg6, Smg7, Smg8, Smg9, Smim11, Smim12, Smim13, Smim14, Smim20, Smim26, Smim29, Smim3, Smim30,
Smim33, Smim5, Smim7, Smim8, Smn1, Smpd2, Smpd3, Smpd5, Smpdl3a, Smpdl3b, Smtn, Smu1, Smurf1, Smyd2, Smyd3, Smyd5, Snai3, Snap29, Snap47, Snapc1, Snapc2, Snapc3, Snapc4, Snapc5, Snapin,
Snd1, Snf8, Snhg16, Snip1, Snph, Snrnp200, Snrnp25, Snrnp27, Snrnp35, Snrnp48, Snrnp70, Snrpa, Snrpa1, Snrpb, Snrpb2, Snrpc, Snrpd1, Snrpd2, Snrpd3, Snrpe, Snrpg, Sntb2, Snu13, Snupn, Snw1,
Snx1, Snx10, Snx13, Snx14, Snx15, Snx16, Snx17, Snx18, Snx2, Snx20, Snx21, Snx27, Snx29, Snx3, Snx30, Snx32, Snx4, Snx5, Snx8, Soat1, Soat2, Socs1, Socs2, Socs3, Socs5,
Socs6, Sod2, Son, Sord, Sowahb, Sowahc, Sox12, Sp1, Sp100, Sp110, Sp140l1, Sp2, Sp3, Sp4, Sp5, Sp6, Sp7, Sp9, Spa17, Spaca6, Spaca9, Spag4, Spag5, Spag7, Spag9,
Spata1, Spata13, Spata17, Spata18, Spata2, Spata2l, Spata31e2, Spata6, Spata6l, Spata7, Spats1, Spc25, Spcs1, Spcs3, Spdl1, Spdye4b, Specc1, Specc1l, Spef1l, Spef2, Spg11, Spg7, Sphk1, Sphk2, Spi1,
Spice1, Spidr, Spin4, Spink10, Spint1, Spint2, Spmip7, Spns1, Spns3, Spop, Spout1, Spp1, Sppl2a, Sppl2b, Sppl3, Spred1, Spred2, Spred3, Spring1, Spry1, Spry2, Spry4, Spryd7, Spsb1, Spsb2,
Spsb3, Spsb4, Sptan1, Sptbn1, Sptbn4, Sptlc1, Sptlc2, Spty2d1, Sqle, Sqor, Sqstm1, Sra1, Srbd1, Srcap, Srd5a1, Srd5a3, Srebf1, Srebf2, Srek1ip1, Srf, Srfbp1, Srgap2, Srgap3, Srgn, Sri,
Srm, Srp14, Srp19, Srp68, Srp72, Srp9, Srpk1, Srpk2, Srpra, Srr, Srrm1, Srrm2, Srrt, Srsf1, Srsf10, Srsf11, Srsf2, Srsf3, Srsf4, Srsf5, Srsf6, Srsf7, Srsf9, Srxn1, Ss18,
Ss18l1, Ssb, Ssbp1, Ssbp2, Ssbp3, Ssbp4, Ssc4d, Ssc5d, Ssh2, Ssh3, Ssmem1, Ssrp1, Sstr2, Ssu72, Ssx2ip, St13, St18, St3gal2, St3gal3, St3gal4, St3gal5, St3gal6, St6gal1, St6galnac4, St6galnac6,
St7, St7l, St8sia4, St8sia6, Stag1, Stag2, Stam, Stam2, Stambp, Stambpl1, Stap1, Stard3, Stard3nl, Stard4, Stard5, Stard6, Stard7, Stard8, Stard9, Stat3, Stat5a, Stat5b, Stat6, Stau1, Stc2,
Stil, Stim1, Stim2, Stk10, Stk11, Stk11ip, Stk16, Stk24, Stk25, Stk3, Stk35, Stk36, Stk38, Stk39, Stk4, Stk40, Stmn1, Stn1, Stom, Stoml1, Stoml2, Ston2, Stpg1, Stra6l, Strada,
Strbp, Strc, Strip1, Strn3, Stt3a, Stt3b, Stub1, Stx11, Stx12, Stx16, Stx17, Stx18, Stx4a, Stx5a, Stx7, Stx8, Stxbp2, Stxbp3, Stxbp4, Stxbp5, Stxbp6, Styk1, Styxl1, Sub1, Sucla2,
Suclg1, Suco, Sufu, Sugct, Sugp1, Sugp2, Sugt1, Sulf2, Sult2b1, Sult4a1, Sumf1, Sumo1, Sumo3, Sun1, Sun2, Suox, Supt16, Supt20, Supt3, Supt4a, Supt5, Supt6, Supt7l, Supv3l1, Surf1,
Surf2, Surf6, Susd1, Susd3, Suv39h1, Suv39h2, Suz12, Sv2a, Svil, Swi5, Swt1, Syde2, Syf2, Syk, Sympk, Syn1, Syncrip, Syne2, Syne3, Syngr1, Syngr4, Synj1, Synj2, Synj2bp, Synpo,
Sypl1, Sys1, Syt12, Syt3, Syvn1, Szrd1, Szt2, Tab1, Tab2, Tacc1, Tacc2, Tacc3, Taco1, Tada1, Tada2b, Tada3, Taf1, Taf10, Taf11, Taf12, Taf15, Taf1a, Taf1b, Taf1c, Taf4,
Taf4b, Taf5, Taf5l, Taf6, Taf6l, Taf7, Taf9, Tagap, Tagln, Tagln2, Tal1, Taldo1, Tanc2, Tango2, Tank, Taok1, Taok3, Tap1, Tap2, Tapbp, Tarbp2, Tardbp, Tarm1, Tars1, Tars2,
Tas1r1, Tasl2, Tasor, Tasor2, Tasp1, Tatdn1, Tatdn2, Tatdn3, Tax1bp1, Tax1bp3, Taz, Tbc1d1, Tbc1d10a, Tbc1d10b, Tbc1d10c, Tbc1d13, Tbc1d14, Tbc1d16, Tbc1d17, Tbc1d19, Tbc1d2, Tbc1d20, Tbc1d22a, Tbc1d22b, Tbc1d23,
Tbc1d2b, Tbc1d31, Tbc1d4, Tbc1d5, Tbc1d7, Tbc1d8b, Tbc1d9, Tbc1d9b, Tbca, Tbcb, Tbcc, Tbccd1, Tbcd, Tbce, Tbcel, Tbck, Tbk1, Tbl1xr1, Tbl2, Tbl3, Tbp, Tbpl1, Tbrg1, Tbrg4, Tbx19,
Tbx3, Tbx6, Tbxas1, Tcam1, Tcea1, Tcea2, Tceanc, Tceanc2, Tcf12, Tcf19, Tcf24, Tcf25, Tcf3, Tcf4, Tcf7l2, Tcirg1, Tcp1, Tcp11, Tcp11l1, Tcp11l2, Tcta, Tcte2, Tdg, Tdp1, Tdp2,
Tdrd7, Tdrkh, Tec, Tecpr1, Tecpr2, Tecr, Tedc1, Tedc2, Teddm2, Tef, Tefm, Telo2, Ten1, Tenm3, Tenm4, Tent2, Tent4a, Tent4b, Tent5a, Tent5b, Tent5d, Terb1, Terf1, Terf2, Terf2ip,
Tes, Tesk1, Tesk2, Tespa1, Tet1, Tet2, Tet3, Tex14, Tex2, Tex22, Tex261, Tex264, Tex30, Tex48, Tex9, Tfam, Tfb1m, Tfb2m, Tfcp2, Tfdp2, Tfe3, Tfeb, Tfec, Tfg, Tfpi,
Tfpt, Tfrc, Tg, Tgfb1, Tgfbi, Tgfbr1, Tgfbr2, Tgfbrap1, Tgif1, Tgif2, Tgm2, Tgoln1, Tgs1, Tgtp1, Tgtp2, Thap1, Thap11, Thap12, Thap2, Thap3, Thbs1, Thbs3, Thbs4, Them4, Them6,
Thg1l, Thoc1, Thoc2, Thoc3, Thoc6, Thoc7, Thop1, Thra, Thrap3, Thrb, Thtpa, Thumpd3, Thyn1, Tia1, Tial1, Tiam1, Ticam1, Ticrr, Tifa, Tigar, Tigd2, Tigd5, Timd2, Timeless, Timm10,
Timm13, Timm17b, Timm21, Timm22, Timm50, Timm8b, Timm9, Timmdc1, Timp1, Tinf2, Tiparp, Tipin, Tiprl, Tirap, Tjp2, Tjp3, Tk1, Tkfc, Tlcd1, Tlcd2, Tle1, Tle3, Tle4, Tle5, Tlk1,
Tlk2, Tln1, Tlnrd1, Tlr1, Tlr11, Tlr12, Tlr13, Tlr2, Tlr3, Tlr4, Tlr5, Tlr6, Tlr8, Tlr9, Tm2d3, Tm9sf1, Tm9sf2, Tm9sf4, Tma16, Tmbim1, Tmbim4, Tmbim6, Tmc3, Tmc6, Tmc8,
Tmcc1, Tmcc2, Tmcc3, Tmco1, Tmco4, Tmco6, Tmed1, Tmed10, Tmed2, Tmed3, Tmed4, Tmed5, Tmed7, Tmem100, Tmem101, Tmem106a, Tmem106b, Tmem106c, Tmem107, Tmem109, Tmem11, Tmem115, Tmem116, Tmem120b, Tmem123,
Tmem125, Tmem126a, Tmem127, Tmem128, Tmem129, Tmem131, Tmem135, Tmem138, Tmem140, Tmem143, Tmem144, Tmem147, Tmem151a, Tmem154, Tmem156, Tmem161a, Tmem161b, Tmem164, Tmem165, Tmem167, Tmem167b, Tmem168, Tmem170b, Tmem175, Tmem179b,
Tmem18, Tmem183a, Tmem184b, Tmem184c, Tmem186, Tmem19, Tmem192, Tmem198, Tmem198b, Tmem203, Tmem208, Tmem209, Tmem214, Tmem216, Tmem217, Tmem218, Tmem219, Tmem220, Tmem221, Tmem222, Tmem223, Tmem229b, Tmem230, Tmem234, Tmem242,
Tmem248, Tmem258, Tmem260, Tmem267, Tmem268, Tmem273, Tmem33, Tmem35b, Tmem38a, Tmem39a, Tmem39b, Tmem40, Tmem41b, Tmem42, Tmem43, Tmem50a, Tmem59, Tmem60, Tmem62, Tmem63a, Tmem63b, Tmem64, Tmem65, Tmem67, Tmem68,
Tmem69, Tmem71, Tmem79, Tmem82, Tmem87a, Tmem87b, Tmem9, Tmem94, Tmem9b, Tmf1, Tmie, Tmigd1, Tmigd3, Tmpo, Tmppe, Tmprss4, Tmsb10, Tmsb4x, Tmt1a, Tmtc1, Tmtc2, Tmtc3, Tmtc4, Tmub2, Tmx1,
Tmx2, Tmx3, Tmx4, Tnf, Tnfaip2, Tnfaip3, Tnfaip6, Tnfaip8, Tnfaip8l2, Tnfaip8l3, Tnfrsf10b, Tnfrsf11a, Tnfrsf13b, Tnfrsf14, Tnfrsf18, Tnfrsf1a, Tnfrsf1b, Tnfrsf23, Tnfrsf26, Tnfrsf8, Tnfrsf9, Tnfsf10, Tnfsf12, Tnfsf13, Tnfsf13b,
Tnfsf14, Tnfsf4, Tnfsf8, Tnfsf9, Tnfsfm13, Tnik, Tnip1, Tnip2, Tnip3, Tnk2, Tnks, Tnks2, Tnni2, Tnpo1, Tnpo2, Tnpo3, Tnrc18, Tnrc6a, Tnrc6b, Tnrc6c, Tns1, Tns3, Tob1, Tob2, Toe1,
Togaram1, Togaram2, Tollip, Tom1l2, Tomm22, Tomm40, Tomm40l, Tomm5, Tomm6, Tomm7, Tomm70a, Tomt, Top1, Top1mt, Top2a, Top2b, Top3a, Top3b, Top6bl, Topbp1, Topors, Tor1aip1, Tor1aip2, Tor1b, Tor2a,
Tor3a, Tor4a, Tox, Tox2, Tox4, Tpbg, Tpcn2, Tpd52, Tpd52l2, Tpgs1, Tpgs2, Tpi1, Tpk1, Tpm3, Tpp2, Tpr, Tpra1, Tprg1l, Tprkb, Tprn, Tpst2, Tpt1, Tra2b, Tradd, Traf1,
Traf3, Traf3ip2, Traf3ip3, Traf4, Traf5, Traf6, Trafd1, Traip, Traj13, Traj20, Traj21, Traj6, Trak1, Trak2, Tram1, Trap1, Trappc1, Trappc10, Trappc11, Trappc12, Trappc13, Trappc14, Trappc2b, Trappc3, Trappc4,
Trappc6a, Trappc8, Trappc9, Trav6n-6, Trbv1, Trbv12-1, Trbv17, Trbv31, Trdmt1, Trem1, Trem2, Trem3, Treml4, Trex1, Trf, Triap1, Trib1, Trib2, Trib3, Trim11, Trim12a, Trim12c, Trim13, Trim14, Trim17,
Trim2, Trim21, Trim23, Trim24, Trim25, Trim26, Trim27, Trim28, Trim3, Trim30a, Trim30b, Trim30c, Trim30d, Trim31, Trim34a, Trim34b, Trim35, Trim37, Trim41, Trim44, Trim46, Trim47, Trim5, Trim56, Trim59,
Trim68, Trim8, Trio, Triobp, Trip10, Trip12, Trip13, Trip4, Trir, Trmo, Trmt1, Trmt10a, Trmt10c, Trmt112, Trmt13, Trmt1l, Trmt2a, Trmt44, Trmt5, Trmt6, Trmt61a, Trnau1ap, Trnt1, Troap, Trp53,
Trp53i11, Trp53rka, Trp53rkb, Trpc1, Trpm2, Trpm4, Trpm7, Trpm8, Trps1, Trpv2, Trrap, Trub2, Tsacc, Tsc1, Tsc22d1, Tsc22d2, Tsc22d3, Tsc22d4, Tsen15, Tsen34, Tsg101, Tshz1, Tsku, Tsn, Tsnax,
Tsnaxip1, Tspan14, Tspan17, Tspan31, Tspan32, Tspan4, Tspan5, Tspo, Tspoap1, Tspyl3, Tspyl4, Tsr1, Tssc4, Tssk6, Tst, Tstd2, Tstd3, Ttbk2, Ttc1, Ttc13, Ttc14, Ttc17, Ttc19, Ttc21b, Ttc27,
Ttc3, Ttc32, Ttc33, Ttc38, Ttc39a, Ttc39c, Ttc39d, Ttc4, Ttc41, Ttc5, Ttc7, Ttc9c, Tti1, Tti2, Ttk, Ttll1, Ttll4, Ttll5, Ttll7, Ttll9, Tuba1b, Tuba1c, Tuba4a, Tubb2a, Tubb5,
Tubd1, Tube1, Tubg1, Tubgcp2, Tubgcp4, Tufm, Tulp4, Tusc1, Tusc2, Tusc3, Tut1, Tut4, Tut7, Twf2, Twnk, Txk, Txlna, Txlnb, Txlng, Txn1, Txn2, Txndc11, Txndc12, Txndc16, Txndc17,
Txndc9, Txnip, Txnl1, Txnl4a, Txnl4b, Txnrd1, Txnrd3, Tyrobp, Tysnd1, Tyw1, Tyw2, Tyw3, Tyw5, Tzmp1, U2af1, U2af1l4, U2af2, U2surp, Uap1, Uap1l1, Uba1, Uba5, Uba52, Uba6, Uba7,
Ubac1, Ubac2, Ubald1, Ubald2, Ubap1, Ubap2, Ubap2l, Ubash3b, Ubb, Ubc, Ube2a, Ube2b, Ube2c, Ube2d3, Ube2e1, Ube2e3, Ube2f, Ube2g2, Ube2h, Ube2i, Ube2j1, Ube2j2, Ube2k, Ube2l6, Ube2m,
Ube2n, Ube2q1, Ube2q2, Ube2r2, Ube2v1, Ube2v2, Ube2w, Ube2z, Ube3a, Ube3b, Ube3c, Ube3d, Ube4a, Ubfd1, Ubiad1, Ubl3, Ubl4a, Ubl5, Ubl7, Ublcp1, Ubn1, Ubn2, Ubox5, Ubp1, Ubqln1,
Ubqln4, Ubr1, Ubr2, Ubr4, Ubr5, Ubr7, Ubtd1, Ubtd2, Ubxn1, Ubxn11, Ubxn4, Ubxn8, Uchl1, Uchl3, Uchl5, Uck2, Uckl1, Ucp2, Uevld, Ufc1, Ufd1, Ufl1, Ufsp1, Ufsp2, Ugcg,
Ugdh, Uggt1, Uggt2, Ugp2, Ugt1a6a, Uhmk1, Uhrf1, Uhrf2, Ulbp1, Ulk2, Ulk4, Umad1, Umps, Unc119, Unc13d, Unc50, Unc5b, Unc80, Unc93b1, Ung, Unk, Unkl, Upf2, Upf3a, Upf3b,
Upk3bl, Upp1, Upp2, Uqcc1, Uqcc3, Uqcc4, Uqcc6, Uqcr10, Uqcrc1, Uqcrc2, Uqcrfs1, Uqcrh, Uqcrq, Urb2, Urgcp, Uri1, Urm1, Urod, Uros, Usb1, Use1, Usf1, Usf3, Ushbp1, Uso1,
Usp1, Usp10, Usp11, Usp12, Usp15, Usp16, Usp18, Usp19, Usp2, Usp20, Usp21, Usp22, Usp24, Usp27x, Usp28, Usp3, Usp30, Usp31, Usp32, Usp34, Usp35, Usp36, Usp37, Usp38, Usp39,
Usp4, Usp40, Usp42, Usp43, Usp45, Usp46, Usp48, Usp49, Usp5, Usp53, Usp54, Usp6nl, Usp9x, Uspl1, Utp14a, Utp14b, Utp15, Utp18, Utp25, Utp3, Utp6, Uvssa, Uxs1, Uxt, Vamp1,
Vamp4, Vamp5, Vamp8, Vapa, Vars1, Vash1, Vasp, Vav1, Vbp1, Vcam1, Vcan, Vcf1, Vcf2, Vcl, Vcpip1, Vdac1, Vdac2, Vdr, Vegfb, Vegfc, Vezf1, Vezt, Vgll4, Vhl, Vim,
Vipas39, Vipr1, Virma, Vkorc1, Vkorc1l1, Vma12, Vma22, Vmac, Vmn1r4, Vmn2r19, Vmp1, Vnn3, Vopp1, Vpreb1a, Vps11, Vps13a, Vps13b, Vps13d, Vps16, Vps18, Vps25, Vps26a, Vps26b, Vps26c, Vps28,
Vps29, Vps33b, Vps35l, Vps36, Vps37a, Vps37b, Vps37c, Vps41, Vps45, Vps4a, Vps4b, Vps51, Vps52, Vps54, Vps72, Vps8, Vps9d1, Vrk1, Vrk2, Vrk3, Vsig10, Vsir, Vta1, Vti1a, Vtn,
Vwa3b, Vwa5a, Vwf, Wac, Wapl, Wars1, Wars2, Was, Wasf1, Wasf2, Washc1, Washc2, Washc3, Washc4, Washc5, Wasl, Wbp11, Wbp2, Wbp4, Wdcp, Wdfy1, Wdfy2, Wdfy3, Wdfy4, Wdpcp,
Wdr1, Wdr11, Wdr12, Wdr19, Wdr24, Wdr25, Wdr26, Wdr3, Wdr31, Wdr35, Wdr36, Wdr37, Wdr38, Wdr4, Wdr41, Wdr43, Wdr45, Wdr45b, Wdr46, Wdr5, Wdr53, Wdr59, Wdr5b, Wdr62, Wdr70,
Wdr73, Wdr74, Wdr75, Wdr77, Wdr81, Wdr82, Wdr83, Wdr83os, Wdr89, Wdr90, Wdr91, Wdr93, Wdtc1, Wee1, Wfdc17, Whr1, Whrn, Wipf1, Wipf2, Wipi2, Wiz, Wls, Wnk1, Wnt1, Wnt11,
Wrap53, Wrap73, Wrn, Wrnip1, Wsb2, Wtap, Wwc2, Wwox, Wwp1, Xab2, Xaf1, Xbp1, Xdh, Xkr8, Xkr9, Xndc1, Xntrpc, Xpa, Xpc, Xpnpep1, Xpnpep3, Xpo1, Xpo4, Xpo6, Xpo7,
Xpot, Xrcc1, Xrcc3, Xrcc4, Xrcc6, Xrn1, Xrn2, Xrra1, Xtbd1, Yae1d1, Yars1, Yars2, Ybey, Ybx1, Ydjc, Yeats4, Yes1, Yif1b, Yipf1, Yipf2, Yipf4, Yipf6, Yjefn3, Yju2, Yju2b,
Ykt6, Ylpm1, Yme1l1, Yod1, Ypel3, Ypel4, Yrdc, Ythdc1, Ythdf1, Ythdf2, Ythdf3, Ywhae, Ywhag, Ywhah, Ywhaq, Ywhaz, Yy1, Yy2, Zbed3, Zbed4, Zbed6, Zbp1, Zbtb10, Zbtb11, Zbtb12,
Zbtb17, Zbtb18, Zbtb20, Zbtb21, Zbtb22, Zbtb24, Zbtb25, Zbtb26, Zbtb3, Zbtb32, Zbtb33, Zbtb34, Zbtb35, Zbtb37, Zbtb38, Zbtb4, Zbtb40, Zbtb43, Zbtb44, Zbtb45, Zbtb46, Zbtb48, Zbtb49, Zbtb5, Zbtb6,
Zbtb7a, Zbtb7b, Zbtb9, Zc2hc1a, Zc3h10, Zc3h11a, Zc3h12a, Zc3h12b, Zc3h12c, Zc3h13, Zc3h15, Zc3h18, Zc3h3, Zc3h4, Zc3h6, Zc3h7a, Zc3hav1, Zc3hc1, Zcchc10, Zcchc2, Zcchc3, Zcchc4, Zcchc7, Zcchc8, Zcchc9,
Zcrb1, Zcwpw1, Zdhhc12, Zdhhc13, Zdhhc14, Zdhhc16, Zdhhc17, Zdhhc18, Zdhhc2, Zdhhc21, Zdhhc24, Zdhhc3, Zdhhc4, Zdhhc5, Zdhhc6, Zdhhc7, Zeb1, Zeb2, Zer1, Zfand2a, Zfand3, Zfand5, Zfand6, Zfas1, Zfat,
Zfc3h1, Zfhx2, Zfhx3, Zfp1, Zfp1003, Zfp1006, Zfp101, Zfp106, Zfp11, Zfp110, Zfp111, Zfp119a, Zfp119b, Zfp12, Zfp120, Zfp128, Zfp13, Zfp141, Zfp142, Zfp143, Zfp146, Zfp148, Zfp169, Zfp184, Zfp189,
Zfp207, Zfp213, Zfp217, Zfp219, Zfp229, Zfp235, Zfp236, Zfp24, Zfp26, Zfp260, Zfp263, Zfp266, Zfp27, Zfp273, Zfp276, Zfp277, Zfp28, Zfp280d, Zfp281, Zfp282, Zfp287, Zfp292, Zfp300, Zfp318, Zfp319,
Zfp322a, Zfp326, Zfp335, Zfp341, Zfp35, Zfp36, Zfp365, Zfp366, Zfp367, Zfp369, Zfp36l1, Zfp36l2, Zfp383, Zfp385a, Zfp386, Zfp39, Zfp395, Zfp397, Zfp398, Zfp40, Zfp407, Zfp408, Zfp41, Zfp410, Zfp422,
Zfp426, Zfp428, Zfp429, Zfp438, Zfp444, Zfp446, Zfp451, Zfp455, Zfp456, Zfp458, Zfp46, Zfp472, Zfp473, Zfp493, Zfp51, Zfp511, Zfp512, Zfp513, Zfp516, Zfp518a, Zfp521, Zfp523, Zfp524, Zfp54, Zfp541,
Zfp553, Zfp558, Zfp560, Zfp566, Zfp568, Zfp574, Zfp580, Zfp592, Zfp597, Zfp606, Zfp607b, Zfp608, Zfp609, Zfp617, Zfp62, Zfp622, Zfp623, Zfp628, Zfp637, Zfp638, Zfp639, Zfp64, Zfp644, Zfp646, Zfp65,
Zfp652, Zfp655, Zfp658, Zfp661, Zfp667, Zfp668, Zfp672, Zfp687, Zfp689, Zfp69, Zfp691, Zfp692, Zfp696, Zfp703, Zfp706, Zfp707, Zfp708, Zfp709, Zfp710, Zfp712, Zfp715, Zfp719, Zfp729a, Zfp729b, Zfp738,
Zfp74, Zfp740, Zfp746, Zfp747, Zfp748, Zfp758, Zfp759, Zfp763, Zfp764, Zfp764l1, Zfp768, Zfp770, Zfp771, Zfp777, Zfp784, Zfp787, Zfp791, Zfp800, Zfp809, Zfp811, Zfp825, Zfp827, Zfp830, Zfp839, Zfp84,
Zfp85, Zfp850, Zfp865, Zfp866, Zfp87, Zfp871, Zfp874a, Zfp882, Zfp91, Zfp92, Zfp93, Zfp932, Zfp933, Zfp935, Zfp94, Zfp942, Zfp943, Zfp944, Zfp945, Zfp946, Zfp948, Zfp949, Zfp950, Zfp952, Zfp953,
Zfp957, Zfp959, Zfp963, Zfp971, Zfpl1, Zfr, Zfr2, Zfyve1, Zfyve16, Zfyve19, Zfyve26, Zfyve27, Zgpat, Zgrf1, Zhx1, Zhx2, Zic4, Zkscan17, Zkscan3, Zkscan5, Zkscan6, Zkscan8, Zmat2, Zmat3, Zmat5,
Zmiz1, Zmiz2, Zmpste24, Zmym2, Zmym4, Zmym6, Zmynd12, Zmynd15, Zmynd8, Znfx1, Zng1, Znhit1, Znhit3, Znhit6, Znrf1, Znrf2, Znrf3, Zp1, Zpr1, Zranb1, Zranb3, Zscan10, Zscan12, Zscan2, Zscan20,
Zscan21, Zscan22, Zscan29, Zswim1, Zswim2, Zswim3, Zswim4, Zswim6, Zswim8, Zswim9, Zup1, Zwilch, Zwint, Zxdc, Zyg11b, Zyx, Zzef1, Zzz3
